GO term: mitochondrial coenzyme A transmembrane transport
Species: Saccharomyces cerevisiae S288C
Database: Gene Ontology annotations
Description: The process in which coenzyme A is transported across a mitochondrial membrane, into or out of the mitochondrion.
Identifier: GO:1990559
Parent terms: is a coenzyme A transmembrane transport
Aspect: biological process
Evidence codes: IBA biological aspect of ancestor

Genes annotated directly (1):
- LEU5 (coenzyme A transporter): involved in, IBA
